Disease: Intellectual Disability
Species: Homo sapiens
Database: DisGeNET, curated associations
UMLS: C3714756
Class: Mental or Behavioral Dysfunction

Associated genes (447):
SCN8A SLC2A1 NAA15 NDST1 ERLIN2 PHIP GAMT YY1 KDM5C MED13L PRRT2 TRMT1 SC5D UROC1 BDNF MECP2 PAX6 SLC6A8 TH SYNGAP1 PQBP1 ACBD6 SHANK3 CHD8 DYNC1H1
MTOR GRIN2B DEAF1 MYT1L PHF21A PTCHD1 DDX3X MEIS2 CTCF ZDHHC9 RAB39B DHCR7 HIVEP2 PTEN RAC1 POGZ KANSL1 HNRNPU TAF1 PACS1 NSD1 ZC3H14 CA2 CAMK2A CDC42
EIF2S3 GRIN1 NF1 ST3GAL3 MED23 HDAC4 RLIM TBC1D7 TMCO1 PUS7 NSUN2 TTI2 ALDH3A2 DNMT3A PMM2 PYCR1 RORA SCN1A SCN3A TAF2 TRIO RAI1 SETD2 BCL11A LINS1
KCNQ5 STRA6 LAS1L GPT2 C12orf57 CHAMP1 ADSL ASAH1 CA8 CAMK2B DCC FGFR2 FOXG1 GABRB2 GNAS HNRNPK LRP2 NAGLU NFIA PPP2R5D SET SLC1A4 SMARCC2 TAT YWHAG
FRMPD4 ZBTB24 BCKDK TLK2 CIC PACS2 CUX2 KIF4A SIN3A SETBP1 SACS SCAPER ACTL6B ATP8A2 AHI1 ELP2 ASH1L KMT2C UBA5 ARMC9 WDR26 SERAC1 METTL23 CCBE1 WDR62
KIF7 ADRA2B ASCL1 ASS1 BRCA1 CACNA1B ENTPD1 CSTB EPB41L1 BPTF FMR1 FOLR1 FUCA1 FUT8 GALE GALT GNB1 GRIN2D BRF1 HMGB3 STT3A KCNA2 PEX6 PGM3 PPP2R1A
PTS PURA RARS1 DPF2 SLC1A2 SOX4 SPR SURF1 TAF6 TBCD TCN2 VRK1 XPA PCGF2 ALDH5A1 PDHX CDK10 PRKRA ALDH4A1 CACNA1G LARGE1 NRXN1 PUM1 CERT1 AASS
STAG1 APC2 SDCCAG8 NT5C2 RHOBTB2 SYNE1 SPECC1L SUZ12 NUP62 KIFBP DLL1 RRM2B PIGP GTPBP2 P4HTM RNF125 RBM28 BBS7 OSGEP INPP5E BCL11B TCTN1 SRD5A3 KLHL15 PUS1
TRIM8 HYCC1 TSEN15 ARL13B STT3B USP27X MIR17HG PET100 SRGAP3 SHANK2 MEF2C WAC BRWD3 WASF1 ZMYND11 SHROOM4 AFF3 MAP1B TCF20 STAG2 PUF60 PGAP2 LARP7 SNX14 DLG4
GRIA2 LETM1 LSS NSD2 H4C3 H4C2 ST3GAL5 CHL1 MAN1B1 NXF5 ZMIZ1 PRR12 PUS3 MED12L PTRHD1 ACTL6A APC CDH2 CHD3 DDX6 DYNC1I2 EEF1B2 MN1 PPP1R12A NFIB
NR4A2 PPP2CA RAC3 RALA KDM5A SOX9 VAMP2 SYT1 SLC35A2 ZNF142 TUBA1A TRRAP KLF7 AP4M1 RAB11B NRXN2 AKAP6 IQSEC1 CNKSR1 PITRM1 WDR4 CAPN10 SUPT16H KLF8 ZNF292
MAPK8IP3 FBXL3 AGO1 ZBTB11 DISC1 METTL5 TRAPPC4 KDM3B OXR1 WDR45B SLC4A10 FHIP2A ZNF462 ALG13 L2HGDH TRPM3 LMAN2L DOCK8 KAT8 NTNG2 MFSD2A ALKBH8 ARL14EP SCAMP5 PHACTR1
LAMA1 AGMO ACY1 ADK PARP1 AP1B1 NUDT2 ASTN1 ATIC ATP1A1 CACNA1E CALCA CASP2 CCNA2 CDK8 AP2M1 TPP1 SLC31A1 CTNNA2 DHPS DIAPH1 ATN1 E2F3 FASN FDFT1
GABRA2 GFER GOT2 GRIA1 HTT HEXA HK1 HMGCL INPP4A KARS1 KIF5A MAB21L1 MCC MTF1 NSF NTF4 ODC1 CDK16 PDGFRB POU3F3 PRKCG PCYT2 RALGDS RGS7 SLC6A3
SMARCD1 UGP2 UMPS VIP RNF113A ZMYM2 CSDE1 H3-4 RNASET2 EIF3F SNX3 RAB11A PEX11B SLC5A6 BRSK2 ZMYM6 GTF3C3 QKI PIGB PREPL SETD1A TMEM94 EIF4A3 ZBTB40 MED13
FARSB FRY HNRNPR TFG RNASEH2A MSL3 ASCC3 TREX1 RNF13 WDR37 ACIN1 KDM6B FBXW11 AP4E1 BRD4 MACF1 ACOT9 PISD RTTN PTPN23 TANC2 NBEA PYCR2 KCNK4 ATL1
TMX2 IER3IP1 PCDH12 GON4L QRICH1 ADPRS UBR7 VPS53 ZCCHC8 RABL6 POLR3B TBC1D23 PECR KMT2E NXF4 CCDC47 TAOK1 ACE2 ZNF335 TFB2M PJA1 TMEM135 TSEN34 TRAPPC6A NKAP
RNASEH2B MAP7D3 TSEN2 COL18A1 LNPK SNX27 EIF2A RNASEH2C COQ5 CNDP1 PNPT1 ZNF526 TBC1D20 PIGU LGI4 FCSK ALG14 TET3 RALGAPA1 TSEN54 OR5M1 IQSEC3
